Organism: Schizosaccharomyces pombe
Source: PomBase single-locus phenotype annotations

Genes whose perturbation gives this phenotype (3):
- dpb3 (DNA polymerase epsilon Dpb3): dpb3delta (deletion, microscopy) PMID:29109278
- lid2 (Lid2 complex histone demethylase subunit Lid2): lid2-H542A (amino_acid_mutation, Not assayed or wild type, cell growth assay) PMID:18957202; lid2-phd2delta (partial_amino_acid_deletion, Not assayed or wild type, cell growth assay) PMID:18957202
- mms19 (TFIIH regulator Mms19): mms19delta (deletion, Chromatin immunoprecipitation experiment) PMID:21725325

Further genes annotated to more specific terms (195):
nuc1 trr1 sfh1 rad21 mid1 orc5 tor2 cbp1 rad1 pol1 chp2 wpl1 cwf10 rik1 SPOM_SPAC9G1.08C sen1 orc1 pds5 snf21 clr3 chk1 hrk1 spt5 mcs6 rad51
ccp1 fkh2 sim4 dna2 rad17 mrc1 ani2 mcl1 nrm1 nht1 spt16 ssl3 mis15 mcb1 tas3 moc3 dcr1 mat1-Mi pht1 gcn5 cdc13 seb1 php5 fim1 brc1
cha4 dbl1 ckb1 pku70 cdc24 csk1 htb1 taz1 lsd1 ies2 rif1 mmi1 rdp1 cut3 pcn1 fft3 arp5 sld3 nts1 rnh1 lem2 smc6 crb2 cbf11 dis2
rad50 mat2-Pi cdc18 rad9 mis4 hus1 teb1 mis18 res1 rhp18 mcm4 clp1 yox1 hst4 abo1 ams2 iec1 hos2 cdc10 mis6 pmt3 clr4 arp8 oxs1 nse2
snf22 eri1 rpb1 hht2 cdt1 swi6 cdk9 prp10 plo1 nbs1 php3 top1 raf1 sir2 atf1 dbp2 oca2 ers1 rps2201 ssb1 set1 ies6 ies4 rep2 dis3
SPOM_SPCTRNAARG.10 pob3 dpb2 sfc3 mga2 cut8 csm1 swi3 ssu72 clr1 mto1 res2 ncRNA.1343 leo1 hip1 orc2 bir1 spt6 tor1 ark1 mus81 swi1 drc1 swd22 ctp1
hrp1 msc1 rap1 scm3 iec3 lsk1 mis16 sep1 rhp6 ago1 mre11 rad3 clr6 cnd2 set3 mdb1 ppn1 mit1 cds1 clr2 acr1 hsk1 cbf12 epe1 cdc23
cdc20 php2 mis19 rad4 tfs1 chp1 nc-pho1 mbx1 cnp1 gad8 pho1 cdc2 bub1 dbl2 set2 rps2202 dbp7 tra1 sds21 raf2

Phenotype: abnormal protein localization to chromatin during vegetative growth
A cell phenotype observed in the vegetative growth phase of the life cycle in which the localization of a protein to chromatin is abnormal.
Identifier: FYPO:0000452
Synonyms: abnormal protein localisation to chromatin during vegetative growth
Parent terms: is a abnormal protein localization during vegetative growth; is a abnormal protein localization to chromatin
Child terms with annotated genes: abolished protein localization to chromatin during vegetative growth (39); abnormal protein localization to double-strand break site (19); decreased protein localization to chromatin during vegetative growth (123); increased protein localization to chromatin during vegetative growth (54); abolished protein localization to pericentric heterochromatin during vegetative growth (16); decreased protein localization to chromatin at tRNA genes (3); premature protein localization to chromatin at replication origin (1); decreased histone H3 localization to chromatin at protein coding gene (2); abolished protein localization to chromatin at stalled replication fork (1); abnormal protein localization to centromeric chromatin during vegetative growth (39); abolished protein localization to subtelomeric heterochromatin (4); abolished protein localization to chromatin at boundary element IRC1L (1); decreased protein localization to chromatin at boundary element IRC1L (2); decreased protein localization to chromatin at stalled replication fork (5); delayed onset of protein localization to chromatin at replication origin (3); increased protein localization to euchromatin (1); abnormal protein localization to chromatin at polyadenylation site (1); altered spatial extent of protein localization to chromatin (8); decreased protein localization to chromatin at promoter (12)
